GO term: acetylglucosaminyltransferase activity
Species: Xenopus laevis
Database: Gene Ontology annotations
Description: Catalysis of the transfer of an N-acetylglucosaminyl residue from UDP-N-acetyl-glucosamine to a sugar.
Identifier: GO:0008375
Synonyms: GlcNAc transferase activity
Parent terms: is a UDP-glycosyltransferase activity; is a hexosyltransferase activity
Child terms with annotated genes: glucuronyl-galactosyl-proteoglycan 4-alpha-N-acetylglucosaminyltransferase activity (3); alpha-1,3-mannosylglycoprotein 2-beta-N-acetylglucosaminyltransferase activity (2); beta-1,3-galactosyl-O-glycosyl-glycoprotein beta-1,6-N-acetylglucosaminyltransferase activity (4); beta-1,4-mannosylglycoprotein 4-beta-N-acetylglucosaminyltransferase activity (2); N-acetylglucosaminyldiphosphodolichol N-acetylglucosaminyltransferase activity (2); N-acetyllactosaminide beta-1,6-N-acetylglucosaminyltransferase activity (4); alpha-1,3-mannosylglycoprotein 4-beta-N-acetylglucosaminyltransferase activity (2); alpha-1,6-mannosylglycoprotein 2-beta-N-acetylglucosaminyltransferase activity (3); N-acetyllactosaminide beta-1,3-N-acetylglucosaminyltransferase activity (2); phosphatidylinositol N-acetylglucosaminyltransferase activity (4); alpha-1,6-mannosylglycoprotein 6-beta-N-acetylglucosaminyltransferase activity (2); O-fucosylpeptide 3-beta-N-acetylglucosaminyltransferase activity (3); acetylgalactosaminyl-O-glycosyl-glycoprotein beta-1,6-N-acetylglucosaminyltransferase activity (3); lactosylceramide 1,3-N-acetyl-beta-D-glucosaminyltransferase activity (2); glucuronosyl-N-acetylglucosaminyl-proteoglycan 4-alpha-N-acetylglucosaminyltransferase activity (4); protein O-acetylglucosaminyltransferase activity (2)
Aspect: molecular function
Evidence codes: IEA electronic annotation; ISS sequence or structural similarity

Genes annotated directly (1):
- pomgnt2.L (protein O-linked mannose N-acetylglucosaminyltransferase 2 (beta 1,4-) L homeolog): enables, ISS

Genes annotated directly: enables, IEA (12):
- mgat4d.L (alpha-1,3-mannosyl-glycoprotein 4-beta-N-acetylglucosaminyltransferase D L homeolog)
- b3gnt3.2.L (UDP-GlcNAc:betaGal beta-1,3-N-acetylglucosaminyltransferase 3, gene 2 L homeolog)
- b3gnt4.S (UDP-GlcNAc:betaGal beta-1,3-N-acetylglucosaminyltransferase 4 S homeolog)
- mgat4g.S (MGAT4 family member G S homeolog)
- mgat4a.L (alpha-1,3-mannosyl-glycoprotein 4-beta-N-acetylglucosaminyltransferase A L homeolog)
- b3gnt3.S (UDP-GlcNAc:betaGal beta-1,3-N-acetylglucosaminyltransferase 3, gene 1 S homeolog)
- mgat4a.S (alpha-1,3-mannosyl-glycoprotein 4-beta-N-acetylglucosaminyltransferase A S homeolog)
- b3gnt4.L (UDP-GlcNAc:betaGal beta-1,3-N-acetylglucosaminyltransferase 4 L homeolog)
- mgat1.L (mannosyl (alpha-1,3-)-glycoprotein beta-1,2-N-acetylglucosaminyltransferase L homeolog)
- pomgnt1.S (protein O-linked mannose N-acetylglucosaminyltransferase 1 (beta 1,2-) S homeolog)
- mgat1.S (mannosyl (alpha-1,3-)-glycoprotein beta-1,2-N-acetylglucosaminyltransferase S homeolog)
- mgat4d.S (alpha-1,3-mannosyl-glycoprotein 4-beta-N-acetylglucosaminyltransferase D S homeolog)

Further genes annotated to more specific terms (34):
ext1.S pigp.L mgat2.L XB990816.L rfng.L gcnt1.L eogt.L piga.L mgat2l.L lfng.S ogt.L ext2.S mgat5b.L mgat3.L extl3.S ext1.L ext2.L alg13l.L b3gnt5.L pigc.L b3gnt5.S b3gnt2.S lfng.L XB990816.S extl3.L
b3gnt2.L mgat5.L gcnt2.2.L extl2.L gcnt3.L alg13.L mgat2.S pigq.L mgat3.S
